Organism: Mus musculus
Source: miEAA, MNDR mature

microRNAs (1):
mmu-miR-155-5p

microRNA set: diffuse large B-cell lymphoma
